# Neurectodermal cell

Organism: Homo sapiens
Source: miEAA, Published cell specific mature

microRNAs (7):
hsa-miR-577, hsa-miR-888-5p, hsa-miR-3125, hsa-miR-4647, hsa-miR-129-2-3p, hsa-miR-1271-5p, hsa-miR-548ah-3p
